# Somatotropin deficiency

Organism: Homo sapiens
Source: Enrichr library DisGeNET
Set type: genes associated with a disease
Resource: https://www.disgenet.org

Genes (35):
- AKT3 (AKT serine/threonine kinase 3)
- BMP2 (bone morphogenetic protein 2)
- BTK (Bruton tyrosine kinase)
- CELSR2 (cadherin EGF LAG seven-pass G-type receptor 2)
- CLCNKB (chloride voltage-gated channel Kb)
- CYP21A2 (cytochrome P450 family 21 subfamily A member 2)
- CYP3A4 (cytochrome P450 family 3 subfamily A member 4)
- ESR1 (estrogen receptor 1)
- FOS (Fos proto-oncogene, AP-1 transcription factor subunit)
- FSD1 (fibronectin type III and SPRY domain containing 1)
- FSD1L (fibronectin type III and SPRY domain containing 1 like)
- GH1 (growth hormone 1)
- GHRH (growth hormone releasing hormone)
- GHRHR (growth hormone releasing hormone receptor)
- GRB10 (growth factor receptor bound protein 10)
- HGH1 (HGH1 cochaperone)
- IFT172 (intraflagellar transport 172)
- IGF1 (insulin like growth factor 1)
- IGF2 (insulin like growth factor 2)
- IGFBP3 (insulin like growth factor binding protein 3)
- INPPL1 (inositol polyphosphate phosphatase like 1)
- KIAA0753 (KIAA0753)
- LEP (leptin)
- LEPR (leptin receptor)
- LPL (lipoprotein lipase)
- NR3C1 (nuclear receptor subfamily 3 group C member 1)
- PREPL (prolyl endopeptidase like)
- PROKR2 (prokineticin receptor 2)
- PROP1 (PROP paired-like homeobox 1)
- PTPN1 (protein tyrosine phosphatase non-receptor type 1)
- SDS (serine dehydratase)
- SLC12A1 (solute carrier family 12 member 1)
- SOS1 (SOS Ras/Rac guanine nucleotide exchange factor 1)
- SOX3 (SRY-box transcription factor 3)
- STAT5B (signal transducer and activator of transcription 5B)
